Transcription factor: ZKSCAN8 (zinc finger with KRAB and SCAN domains 8)
Species: Homo sapiens
Database: ChEA3, ARCHS4 co-expression library
Content: the 300 genes whose expression follows the factor's most closely across public RNA-seq samples

Co-expressed genes (300):
UBR4, SRRM2, DDX17, SRCAP, POM121, BCOR, NUP153, MDC1, ACIN1, HUWE1, PRRC2A, CNOT1, PRPF8, TPP1, SERF2, CAPRIN1, KMT2D, NUFIP2, WNK1, RLIM, CS, AP2B1, NR2C2, NUP214, ILF3,
ANKRD17, SFPQ, GTF2I, TRRAP, ELOB, HNRNPDLP4, SP1, SPEN, SMG1, HNRNPU, HCFC1, PBX2, PANK3, COX6A1, PRKDC, GANAB, UQCR11, RBM12, XPO1, SNRNP200, SMARCD1, PCDHGB6, BTAF1, SETD5, USP24,
ATXN2L, MT-ND5, COX5B, WASH5P, OR2AF1P, KDM5C, PRRC2B, LENG8, ANAPC11, KDM3B, RNF169, POLR2L, ROMO1, POLR2A, CPSF7, NOP10, ABCB10P4, CREBZF, COPA, MED12, LDB1, NDUFA6, AFF4, SMG7, ZNF664,
UBR5, PSMA7, UQCRQ, NDUFA13, CRKL, SUGP2, COX7A2, BAZ2A, POM121C, NDUFA2, UQCR10, ARHGAP35, COX4I1, TRMT112, PARK7, MACF1, KMT2C, ZC3H11A, HOXB9, MED13L, ATP5MG, RPRD2, CHML, COX6B1, FAM168B,
NDUFA11, KDM3A, MSI2, UBL5, COX8A, EIF4B, RPL23AP42, CKAP5, KMT2A, SF1, COX17, PTAR1, SCAF8, NUP205, OGT, RBX1, DDX39B, USP34, RBM33, ATP5MK, PLCG1, YLPM1, COXFA4, TSPYL4, MYL6,
KDM1B, CIZ1, NFAT5, HNRNPA3, ABL1, PDS5A, VWDE, FUBP1, PET100, TXNDC17, KHDC4, NDUFA3, NSD1, DHX9, PCDHA14, COPS9, TRIP12, ATXN1L, HIRA, TNPO1, GCN1, ATRN, NDUFB6, HECTD4, NDUFB8,
BLOC1S1, AFF1, CHD4, PCDHGC3, EP300, NDUFA1, CDK12, NDUFB4, ICE1, NHP2, ZNF609, ATP5ME, RBM12B, SUPT6H, BRD2, LRBA, BAG6, NUP210, POMP, DNHD1, HNRNPUL1, COX7B, LAMTOR4, CPED1, UBN2,
APRT, TMEM258, UBAP2L, DCAF8, NDUFS5, NONO, ARID1A, NSD2, PAXBP1, MAT2A, ANKRD52, DCAF7, ATP5MC1, BCLAF1, NDUFB2, ELP1, CCDC14, MRPL41, SCAF4, ZNF460, TMA7, NAA38, NEDD8, COX14, AP2S1,
CMTR1, HNRNPC, PRAME, ZNF24, BLTP2, POGZ, GOLM2, DIDO1, CANX, STRN, TOMM20, CPSF6, NDUFA12, XPO5, MRPL51, ATP11B, FOXJ3, SLIRP, IPO7, DDX42, G6PC2, HNRNPK, TOMM5, LAMTOR2, HP1BP3,
SYNGAP1, TIMM13, WDR26, GBF1, POLR2F, TIMM8B, POLE, ATG2B, TICRR, SRP14, ZBED6, TXN, SMC1A, GOLGA8A, RFX7, SLC35E2B, SREBF2, ASXL1, ASXL2, DYNLL1, PAM, RIC1, MRPL52, SEC61B, NDUFB1,
NEMP1, EEF2, BIRC6, NCR3LG1, NDUFB11, TGOLN2, TSLIG1, SMARCC1, BOLA2B, MRPL57, GADD45GIP1, TPR, OST4, LSM7, ANAPC1, PHF10, GSE1, SH3BGRL3, URB1, PTPRS, DVL3, GATAD2B, HMGXB3, SF3B3, DDX6,
BOLA2, MRPS21, CTDSP2, CAD, LRPPRC, MYSM1, HERC2, PSMB3, PHPT1, HNRNPA1, DCHS1, HINT1, GTF3C1, KDM1A, EIF4G2, AURKAIP1, ARL5B, MT-ND4L, COX6C, ATP6V0E1, ZBTB40, FAU, UGGT1, SAGE1, CELF1
